Relations of Homo sapiens PACSIN3 in curated interaction databases, through Pathway Commons

PACSIN3 interacts with ACTR1A (BioGRID) [PMID 26344197]; ACTR1B (BioGRID) [PMID 26344197]; ADAM10 (IntAct) [PMID 25036101]; ADAM12 (BioGRID/HPRD) [PMID 12952982]; ADAM15 (IntAct/BioGRID/HPRD) [PMID 10531379, 16374509]; ADAM17 (IntAct) [PMID 25036101]; ADAM18 (BioGRID) [PMID 33961781]; ADAM9 (IntAct) [PMID 10531379]; ANLN (IntAct/BioGRID) [PMID 26496610, 31586073, 33961781]; APBB1IP (BioGRID) [PMID 19041431]; ASAP1 (BIND/BioGRID/HPRD) [PMID 15719014, 19041431]; ASAP2 (BIND/HPRD) [PMID 15719014]; ATP6AP2 (IntAct/BioGRID) [PMID 26496610]; ATXN7L2 (BioGRID) [PMID 32296183]; CAPZA2 (IntAct/BioGRID) [PMID 26496610]; CARS1 (BioGRID) [PMID 19041431]; CCDC22 (BioGRID) [PMID 35271311]; CCDC8 (BioGRID) [PMID 24711643]; CCDC93 (BioGRID) [PMID 35271311]; CDC42 (BioGRID) [PMID 31871319]; CERS2 (BioGRID) [PMID 33961781]; CFTR (IntAct) [PMID 36012204]; CHMP4B (BioGRID) [PMID 31586073]; CLNK (IntAct/BioGRID) [PMID 25814554]; CNTRL (BioGRID) [PMID 33961781].
PACSIN3 interacts with COBL (IntAct/BioGRID) [PMID 26186194, 28514442, 33961781, 35271311]; COBLL1 (IntAct/BioGRID) [PMID 26186194, 28514442, 33961781, 35271311]; COMMD4 (BioGRID) [PMID 35271311]; CYFIP2 (BioGRID) [PMID 19041431]; DBN1 (IntAct/BioGRID) [PMID 26496610]; DCTN1 (BioGRID) [PMID 26344197]; DNM1 (BioGRID/HPRD) [PMID 11082044]; DNM2 (BioGRID) [PMID 19041431]; DOT1L (BioGRID) [PMID 35850772]; ECT2 (BioGRID) [PMID 31586073]; EFTUD2 (BioGRID) [PMID 28515276]; ESR1 (IntAct/BioGRID) [PMID 31527615]; ESR2 (BioGRID) [PMID 29509190]; FASLG (IntAct) [PMID 16318909]; FBL (IntAct) [PMID 17353931]; FKBP3 (BioGRID) [PMID 22939629]; FLACC1 (BioGRID) [PMID 33961781]; FNBP1L (BioGRID) [PMID 26344197]; GCH1 (BioGRID) [PMID 19294699]; GJB2 (IntAct/BioGRID) [PMID 26496610]; GOT2 (IntAct) [PMID 17353931]; HDAC6 (BioGRID) [PMID 35676659]; HNRNPH1 (BioGRID) [PMID 26760575]; HRAS (BioGRID) [PMID 30639242]; HSPA1A (BioGRID) [PMID 19041431].
PACSIN3 interacts with HSPA1B (BioGRID) [PMID 19041431]; HSPA5 (BioGRID) [PMID 26344197]; HSPA7 (BioGRID) [PMID 19041431]; HSPA8 (BioGRID) [PMID 19041431, 32687490]; HSPD1 (BioGRID) [PMID 26344197]; IQGAP1 (IntAct/BioGRID) [PMID 26496610]; ITSN1 (BioGRID) [PMID 22558309]; KHDRBS1 (BioGRID) [PMID 19041431, 26344197]; KIF14 (BioGRID) [PMID 31586073]; KIF20A (BioGRID) [PMID 31586073]; KIF23 (BioGRID) [PMID 31586073]; KRTAP12-2 (IntAct/BioGRID) [PMID 32296183]; LGALS13 (IntAct/BioGRID) [PMID 25416956]; LIMA1 (IntAct/BioGRID) [PMID 26496610]; MAB21L2 (IntAct/BioGRID) [PMID 30833792]; MAGEA3 (BioGRID) [PMID 33961781]; MAPK1 (IntAct) [PMID 17353931]; MEN1 (BioGRID) [PMID 35850772]; MICALL1 (IntAct/BioGRID) [PMID 19041431, 28514442, 33961781]; MPRIP (BioGRID) [PMID 35271311]; MTUS2 (BioGRID) [PMID 33961781]; MYH9 (IntAct/BioGRID) [PMID 26496610]; NCBP3 (IntAct) [PMID 26382858]; NOL3 (IntAct/BioGRID) [PMID 17353931]; NUPR1 (BioGRID) [PMID 32780723].
PACSIN3 interacts with OGT (BioGRID) [PMID 32994395]; PACSIN1 (IntAct/BioGRID/HPRD) [PMID 11082044, 25416956, 28514442, 31515488, 32296183, 33961781]; PACSIN2 (IntAct/BioGRID/HPRD) [PMID 11082044, 26186194, 28514442, 32296183, 33961781, 35271311]; PAK2 (HPRD) [PMID 16374509]; PAN2 (BioGRID) [PMID 23398456]; PATL1 (BioGRID) [PMID 35271311]; PCDHGC3 (BioGRID) [PMID 33961781]; PCNA (BioGRID) [PMID 26344197]; PDGFRA (IntAct/BioGRID) [PMID 26496610]; PDIA3 (IntAct/BioGRID) [PMID 30021884]; PEBP1 (IntAct) [PMID 17353931]; POLH (IntAct/BioGRID) [PMID 26496610]; PPP1CB (IntAct/BioGRID) [PMID 26496610]; PRNP (BioGRID) [PMID 36543142]; PTP4A3 (BioGRID) [PMID 33961781]; PYGM (IntAct/BioGRID) [PMID 17353931]; RABL6 (BioGRID) [PMID 35831314]; RAC1 (BioGRID) [PMID 31871319]; RAC3 (BioGRID) [PMID 31871319]; RAF1 (BioGRID) [PMID 16364241, 36244648]; RAI14 (IntAct/BioGRID) [PMID 28514442, 35271311]; RHOA (BioGRID) [PMID 31871319]; RHOB (BioGRID) [PMID 31871319]; RHOC (BioGRID) [PMID 31871319]; RHOD (BioGRID) [PMID 31871319].
PACSIN3 interacts with RHOF (BioGRID) [PMID 31871319]; RHOH (BioGRID) [PMID 31871319]; RHOJ (BioGRID) [PMID 31871319]; RHOQ (BioGRID) [PMID 31871319]; RHOU (BioGRID) [PMID 31871319]; RIN3 (BioGRID) [PMID 32552912]; RND1 (BioGRID) [PMID 31871319]; RPL10 (IntAct/BioGRID) [PMID 26496610]; RPL23A (IntAct/BioGRID) [PMID 17353931]; RPL35P5 (BioGRID) [PMID 17353931]; SBK1 (BioGRID) [PMID 19041431]; SMARCD1 (IntAct/BioGRID) [PMID 32296183]; SOS1 (IntAct/HPRD) [PMID 14679214]; SOS2 (IntAct/HPRD) [PMID 14679214]; SPRY2 (IntAct/BioGRID) [PMID 25416956]; ST13 (BioGRID) [PMID 26344197]; SYNJ1 (BioGRID/HPRD) [PMID 11082044]; SYNPO (IntAct/BioGRID) [PMID 26496610]; TERF2IP (IntAct/BioGRID) [PMID 21044950]; TMEM220 (BioGRID) [PMID 33961781]; TNPO2 (IntAct/BioGRID) [PMID 32296183]; TRIOBP (BioGRID) [PMID 33961781, 35271311]; TRPV4 (HPRD) [PMID 16627472]; WAS (BioGRID) [PMID 19041431]; WASL (IntAct/BioGRID/HPRD) [PMID 11082044, 32296183].
PACSIN3 interacts with WIPF1 (BioGRID) [PMID 19041431]; XPO1 (BioGRID) [PMID 26673895]; ZDHHC5 (IntAct) [PMID 31402609]; ZRANB1 (BioGRID) [PMID 35944360].